Phenotype: Flexion contracture of the 2nd toe
Species: Homo sapiens
Database: Human Phenotype Ontology gene annotations
Description: One or more bent (flexed) joints of the second toe that cannot be straightened actively or passively.
Identifier: HP:0010327
Synonyms: Joint contractures of the 2nd toe
Parent terms: is a Flexion contracture of toe; is a Abnormal second toe morphology
Child terms with annotated genes: Contracture of the proximal interphalangeal joint of the 2nd toe (2)

Genes with this phenotype in their diseases (1):
- BCOR (BCL6 corepressor): Oculofaciocardiodental syndrome (ORPHA:2712, frequent)

Further genes annotated to more specific terms (1):
IPO8
